Set: phthalate metabolic process
Species: Homo sapiens
Database: Harmonizome dataset GO Biological Process Annotations 2015
Description: The chemical reactions and pathways involving phthalate, the anion of phthalic acid. Phthalic acid diesters are used industrially in the production of a variety of household and consumer goods including plastic polymers, lubricating oils, and carriers for perfumes in cosmetics, while phthalic acid itself is used industrially as a plasticizer. Terephthalate is used in the synthesis of polyethylene terephthalate (polyethene terephthlate, abbreviated PET or PETE), a plastic polymer with many commercial uses. (Gene Ontology, GO_0018963)
Link: http://amigo.geneontology.org/amigo/term/GO:0018963
Set type: biological process

Genes (6):
- SRD5A2 (steroid 5 alpha-reductase 2)
- CMPK1 (cytidine/uridine monophosphate kinase 1)
- STAR (steroidogenic acute regulatory protein)
- CYP17A1 (cytochrome P450 family 17 subfamily A member 1)
- TH (tyrosine hydroxylase)
- CYP11A1 (cytochrome P450 family 11 subfamily A member 1)
